Relations of Homo sapiens FFAR1 in MSigDB transcription factor motif sets, through Pathway Commons

FFAR1 has its expression controlled by SP1.